# pH elevation

Organism: Homo sapiens
Source: miEAA, miRPathDB GO Biological process mature

microRNAs (1):
hsa-miR-494-3p
